Set: Granular lamina of the cochlear nuclei
Species: Mus musculus (genes given as human orthologs)
Database: Harmonizome dataset Allen Brain Atlas Adult Mouse Brain Tissue Gene Expression Profiles
Set type: tissue
Association: gene-tissue associations by differential expression of gene across tissues
Measurement: gene expression by in situ hybridization

High expression (1374):
ST7, TRIM3, MCRS1, LPXN, ZBTB43, CWC22, FADS3, ITPK1, PKN2, NIFK, WNT11, VWC2, EPM2A, GNAT3, ZNF488, DQX1, KRT23, GSX1, GRK2, TMEM98, AP5S1, FKBP7, LYRM9, MRPL17, TRIM60,
SVEP1, ARMH3, ARMC6, INHBB, ST13, TDRD9, CENPH, CCDC117, DNAJC1, NOL10, CDC40, CLDN18, MCUR1, MIOS, FAM234A, NDUFA9, NRM, TEDC2, RPUSD4, PITRM1, ANK1, DELE1, NPHP4, ADGRG3, MORC1,
CCDC63, S1PR3, CKM, CDC37, MRPL13, DTX2, GPR150, GPR174, SEMA7A, GYPC, MAFB, C8B, SYNRG, P4HA2, SEC11C, CYYR1, C1orf115, ANKIB1, ATP6V0A2, MS4A3, MRPL1, PAG1, AP5B1, NUMA1, S1PR2,
ATL3, PIEZO2, NDP, TSSK3, OR11L1, CDH3, IFT70A, ZDHHC5, NUDT7, CYP2F1, MEX3A, ACSM2A, ADGRE5, SULT1C2, BCAM, NUP210, C1RL, EBAG9, LPAR4, TBC1D7, FBXL21P, KYAT3, POU2F3, NAGPA, EPS8L1,
CRYBA2, OTUD7B, RTEL1, HGSNAT, SYCE3, STAC2, ATAD2B, SALL2, HMCES, RAPGEF3, TEAD1, TRIM17, RIMKLA, KYNU, LSAMP, CHST14, SOAT1, STARD13, SLC25A31, RNF207, RHOT2, CKB, PSAP, SUV39H2, C8orf82,
NAT2, LPAR2, CDH17, PSMD12, CIMIP5, MRS2, ELF2, DMRT3, ADGRG4, AUH, IDH3A, C12orf71, NUDT21, TWIST1, ZSWIM7, TRAF2, MAGEB1, ADORA2B, LMAN2, PCYT2, PIK3CG, GPR39, CLMP, PSMA1, FMN1,
PCOLCE, DVL3, LPP, PRMT3, BBOF1, GPR176, EEF1AKMT2, CA7, ADGRA2, FMO4, EEF2, GATA3, F2, PDLIM4, CCL20, GCKR, MR1, R3HCC1L, RFX2, FRMPD1, TRMO, SNAPC4, TSEN54, HIGD2A, SCNN1B,
OR6K2, STK24, INTS6L, CALR, FBXW10, OLIG2, DHX29, ERCC6L, ESM1, SNX5, STX17, SLCO4A1, KCNK13, GLUD1, SLC2A10, RAD23A, BLVRB, PITX3, HNF1A, WDR86, HIC1, TERF2IP, ATP5MC3, ATF6, RINL,
PHOX2B, FADS6, CLEC6A, NPR3, ECRG4, GPR119, KCNJ10, CST9L, HAND1, PRKD3, HOXD8, PTGER4, GRB7, SNX2, PIR, NOTCH2, NOAZFP, CDNF, LDAF1, ARHGEF12, MTHFD1L, NKAPL, SLC46A1, HPDL, LIF,
UBE2D2, KPTN, GCK, PDSS1, SCAMP4, JHY, ATG2A, OR51S1, GOLIM4, LCORL, PGPEP1, PTGDS, REC8, ZNF790, RASSF8, ETV2, PRXL2C, IL6, NCR1, TFAP2A, TMEM232, COL9A3, NOL8, MYOF, CCDC54,
NFE2L1, YIPF6, ADAM18, SLC35D3, ADAM21, ARIH2, KCNJ13, IFFO1, MAVS, TMEM101, SCRT1, C5orf52, GOSR1, SREBF1, PSMC1, UBE2T, SLC29A4, EIF2A, PLPPR1, SLC25A41, KLC3, ENPP6, EPN3, ZNF385A, MTRR,
CYSLTR1, LOC101928220, ATP5PD, PARN, TLE3, MED12, AQP5, LIN37, TERT, STON1, ZBTB48, HOXC5, CORO6, TAX1BP3, CASZ1, ZDHHC23, FBLN5, SDS, YAE1, ITGB8, CCR5, CXCR5, ANKAR, FBXO40, TGS1,
ZNF287, ANKRD60, ACER2, NOP53, ACOX2, TMEM245, TUT7, SSTR3, SYVN1, RBM38, MAD2L2, SEC13, RAP1GAP2, GYS1, DAZ2, MRPL18, LOC152586, ETFRF1, CYP27A1, CISD1, KRT222, ARHGEF19, PPP2R1B, CLDN2, ID1,
GZMA, MTHFD1, ZBTB7A, ARHGEF2, RTL4, CCT8L2, SFXN4, DLX5, RCOR1, TMX2, CPAP, FBXW9, SMC1B, MLLT1, ELK3, TRNAU1AP, ACE2, ADAMTSL5, GGACT, FANK1, ITIH2, PGBD1, POLD4, ENPP2, L3MBTL4,
WLS, CCDC85A, CARD9, RHOG, WDR43, ETFA, ACTR6, PABIR1, DNER, SPTLC1, ANXA10, TNR, TMEM108, FGF1, ZHX3, SLC36A3, CD74, IGFBP2, FERMT1, SLC35B3, C6orf141, SOX13, SSPOP, HOXA9, COL11A1,
FBXO5, NNMT, FHIP2B, FOXI1, TIMD4, CKAP2, CSRNP2, NIBAN2, SLC12A2, ZKSCAN3, RCBTB1, SERPINF1, TPCN1, MAP1A, SSR4, CHRAC1, ZZEF1, RANBP10, TNFSF12, NDUFC2, CUL2, RHOQ, TAS2R39, CD22, FRMD4A,
STYK1, BLTP2, FAM217A, EZR, CYP4A22, CASQ1, OR10P1, PHPT1, TSG101, RBP1, PPARG, OCLN, PCGF1, MREG, ADGRF2P, TRNP1, BMPR1A, CCDC126, GUCA2A, OCA2, GLDN, ARID5A, EPHX1, LAPTM4A, NCKAP1L,
TRAF3IP3, PYGM, LCA5L, MTARC1, ADGRF3, GAS6, TP53BP2, EPX, SHROOM4, LCP1, RNF40, CEP70, LILRB4, MITD1, CFAP57, CREB5, FKBP14, CD300E, ENTPD2, PIGV, NDST2, LRRC39, C5orf15, ZYX, SCLY,
NEMP1, PARP4, CFB, MEF2B, VCAM1, LOC81691, SLC35G1, INO80C, EDARADD, MELTF, NAF1, LRAT, CCR3, STIM1, CD82, TFDP2, SF3B5, MPC2, MNMIP1, LIM2, IFNAR1, CLDN1, ATP5F1A, SLC26A2, TARS2,
TRPC7, PPM1B, SHISAL2B, NSUN5, KRT5, MLST8, RAB11B, OOEP, HSF2, RAP2C, FLT1, GDF7, CXCR6, PBXIP1, OTOL1, ZCCHC4, COX6B2, KAT2B, TMEM26, DIPK1C, RIBC1, NRXN1, KCNE2, FAM184A, TTLL3,
SEPHS2, ARHGAP44, MTUS2, EIF3G, EFEMP2, RMI1, HBP1, NDUFA7, ACO2, MYO7A, DNAJC19, LYPLAL1, NDUFS4, FSTL3, CNST, SF3A1, DHRS3, DLST, SGK1, UBE2F, LYPD3, FZD4, LGALS3, FGF2, PRELID2,
SLC71A2, CASS4, PIGP, MFAP4, DCTD, ABCC1, RNASEH1, C1QTNF5, KCNQ4, SPP1, PFDN1, NTRK1, DGKQ, F11R, GLTP, WDSUB1, MMRN2, SPAG1, ABTB1, COX6A1, MTRES1, DMGDH, COPE, NCAPH, FOLR1,
ITIH1, TOR3A, LYSMD3, ZSWIM1, PRCC, TCP11L1, WDR55, PRAM1, ELOVL5, PIPOX, ATP6V1B1, GLIS3, PLAC8L1, UQCRHL, TNMD, CCDC14, DRD5, IQSEC3, CNTFR, RBM15B, XCL1, SNAI1, PRRG3, STXBP3, TCEAL9,
KIAA1614, CEMIP, CHRNA9, MICALL1, SAMD7, HSPA5, SOSTDC1, PPFIBP2, ANXA5, DTD2, WDR36, PLA2G7, SLC2A5, CCPG1, MAPK14, DNAJC15, DCAF4, HMGCS2, SERTAD1, HS3ST1, CLEC11A, GRXCR2, KANSL3, ZNF267, CFAP91,
COL1A2, CD164, GRSF1, SSUH2, UNC13D, TSFM, FOXD1, TRPT1, REM1, CSRNP1, C14orf93, DCUN1D1, THYN1, ASCC2, SPRR3, DTNBP1, OR6A2, HSD17B10, E2F2, PVALB, TIGAR, FAM120A, TRPM3, IQUB, ZNF175,
EAF1, OSGIN1, ZKSCAN8, HEXIM1, APOM, SLC75A1, PPM1L, PIGF, SPC24, SSC4D, ELOA, FES, BRPF3, EFNB1, HEPH, TINAGL1, ADAMTS4, CCNI, GTF2E2, MND1, DDX25, NELL1, UTS2R, TXLNA, STIL,
IGF2BP2, ATP5PB, PLEKHG6, TBC1D1, GAPDH, SYPL1, COIL, FAM120B, SACK1A, SACK1H, TMEM120A, C12orf42, BBC3, MXD3, CCR2, TIMP3, MMP14, LGMN, ZNF638, IRX1, SLC35D4, FOXC1, ACADS, ZNF658, PLEKHM2,
SPMIP3, CAB39L, SIRT5, KANK2, MATN3, SDHB, CCDC70, PKD2, SOX9, ZCCHC8, RBMX, POMC, CD28, IFNK, TFRC, UGT2B10, USH1C, SPATA6, GOLPH3L, SSH1, IGFBP7, ENTREP1, REX1BD, LRRC8A, TRPC5,
NEK6, GSTM5, POMGNT2, ANKH, CDK5RAP3, SDF2L1, EPS15L1, ZNF605, FBXL15, DENND2B, ATAD3A, PALM2AKAP2, ATP4A, TSSK1B, GOLGA1, ADSS1, FAM78A, SLC20A1, ERCC3, DVL1, ABCA4, GORASP1, TMEM260, FSHB, ADCK2,
TBCD, MSANTD4, AFAP1L1, HNF1B, PTH1R, PDHA1, TNS2, LKAAEAR1, SLC39A12, SP110, ANKRD29, ARL1, PRXL2A, HPGD, DUSP29, IRF9, ORC3, TRPV4, ABCC10, METTL23, TAF4B, STEAP4, PLAG1, RDH5, TRIM71,
TBC1D9, EMX2, PPP6R3, UACA, ANKRD27, SPATC1, TCP11X2, ZBTB26, TLE5, CCR6, LSM11, CCDC13, CCNO, CFAP65, BUB1, POU2F1, POC1A, COL8A2, COX6B1, SBK3, RPTN, ESAM, CNTD1, C10orf62, TNFRSF12A,
USP54, ATP2C1, OSMR, WHRN, ASB2, NUDT9, SPSB3, FAM110C, MARCHF8, SLC25A20, SLC16A9, SLC5A6, ATP5MG, TRMT6, BNIP1, FANCM, PGGT1B, SLC15A3, ZNF416, HOGA1, ZNF212, BORA, CDYL, MDGA1, RPAP2,
CTNNA1, ABCG8, IMPA2, PKLR, CDK5RAP2, PDCD11, MMUT, ARL3, IL6ST, TMCC3, SCUBE3, GFPT2, DENND10, ANXA9, ACE, CCDC60, SYN3, MIDEAS, HGFAC, PDZRN4, ADAM12, ATM, MAPK1IP1L, HSPBAP1, COTL1,
NEK2, ATP1B2, TUSC1, LMX1B, UBE2A, OLFML1, NEU1, AGBL3, BOP1, MRGPRX3, KRT7, KIAA0513, BRPF1, CARNS1, BANF1, C1orf116, EOGT, RUNX1, ECM2, CCR9, MYO1C, UNC119B, SLC24A5, OGDH, MIXL1,
MUC13, ZNF804A, DTNB, PLA2G2C, OTOP2, P2RY13, SERPINH1, PLLP, SHMT1, IL1A, OTX2, NELFE, ACY1, ACTR5, HOATZ, SPRYD4, LRG1, MCRIP2, COX7A1, H1-6, ICAM2, ATP5F1C, DRC9, SLMAP, CCDC157,
FAF1, XKR6, NAALAD2, MVP, LGI2, ZFP36L1, TUFM, SGMS2, STX18, DNAJC5G, CFAP119, C15orf61, MPP7, CLEC1B, PSMB3, MRPS11, MIGA1, LRMDA, MYH11, RABEP1, C16orf90, EZH2, F2RL3, OR52B4, SULF1,
PDZK1, TCL1A, CRACR2A, BZW2, CIMIP6, FZD5, ABCB8, UBE3D, FAM180A, FGF5, RGMB, FKBP9, F13A1, ITGB7, TCN2, SMPD1, UBL3, PSMD4, SLC38A9, WASHC1, NDUFB10, TMEM154, MRC2, METTL4, SH2B1,
COL8A1, PROM2, SHCBP1L, CHCT1, UCHL5, PABPC1L, APLP2, PFKM, SLC12A4, INPP5J, RIBC2, TEK, DMAC2, RBKS, NXPH4, ARHGAP25, KERA, GPX6, TUBGCP5, RARA, OR51B6, SORBS3, TAF6, ALKBH5, SLC25A19,
TSSC4, RAI2, CEPT1, NT5M, INHBA, OTOG, MPHOSPH10, CNOT2, RHBDF2, GLTPD2, HES2, CD48, GFI1, LRRC1, BGN, ANAPC11, ZNF474, PEX10, EDA2R, G6PC3, UBQLNL, QRFPR, PSPH, ALKBH1, PLIN2,
CRYZ, TTC23, COQ5, PRSS33, TLX1, COL27A1, CORO2A, SPHKAP, APEX2, WDR76, SLC22A4, GGH, F9, MARK4, GEMIN6, DDAH2, EIF4E, LRRC32, OSR1, RHOC, STEAP1, NOTUM, MYO1D, ALS2CL, TMEM41A,
INF2, GEN1, CLDN23, CSNK1G2, CNTN5, SLC27A1, ENG, ADARB1, CCDC33, RENBP, FGF6, EIF2B4, NME8, ETNK2, CDK6, CHIC2, MPI, NPFF, CXorf65, LAMC1, GRIPAP1, VNN1, HP, HDAC8, PLK3,
TTC39B, IQCF1, MGP, NAAA, CCR1, TMEM39B, CDH26, GXYLT1, CACFD1, CDHR1, ITGB4, CFAP54, PDCL, MTBP, ZNF367, PRDX2, POLR3C, MEGF6, MAPKAPK2, AGA, PTAR1, GUSB, NFE2, TTC21A, PHLDB2,
PDLIM2, RANGAP1, UBXN10, NCKAP5, SLC12A9, OSBP, CDC34, MCOLN3, AOX1, CTSC, HOXB9, RPS13, FAM20C, SDCBP, TBX10, DNASE1L3, XRCC6, TXN, RSL24D1, SUSD6, LPAR5, EMB, HSD17B12, EXO5, ELOVL2,
TBXA2R, IQCE, PARP16, PUS3, RUSC2, SLC25A36, DNAH10, SFXN5, ZCCHC9, FZD9, CFAP206, MAP3K14, CES4A, DYNC2LI1, CDK19, TNS4, NAALADL2, NDUFA2, OR52J3, MAPK4, KCNK7, ADGRA3, ZNF566, KLHDC7A, AARS1,
DNM1L, UFM1, ENTR1, GLUL, FGFR4, GLIPR1L2, UQCR10, CHST4, ZCWPW2, ZC3H12B, MMS19, MAPK15, CDR2L, KIF3B, DHDH, TMOD4, GJB6, DHRS7, GPCPD1, DPCD, MRPL55, RNASE6, PPIG, VCL, DCLRE1C,
KIF15, COCH, P4HB, OR2T1, PTCD3, FBN1, MARCHF3, APLN, IRAG2, PAPOLA, C1R, CLIC5, ADGRG7, DSG1, LRP5, BFSP2, NFIC, EMILIN1, CLTB, COBLL1, PTPRCAP, INCENP, VAV2, MRPL47, CAT,
AFG3L2, MUC20, MPLKIP, ZFYVE26, ADRB2, CYP4F12, ING5, PRKRA, RPL28, EFEMP1, EDAR, PER2, MORC4, SMAD7, GSX2, SLC16A1, INIP, NDUFS8, POLR1E, MCTS1, ZSCAN22, RNF19A, RHPN1, ZP1, IVD,
OPTN, NDE1, TEX12, ADRM1, TBX22, PIN1, DSTN, GLB1L2, SLC25A30, PLPP7, GPR156, FIMP1, PP2D1, IL1R1, INPP1, N4BP3, MCCC2, RASIP1, IRF1, SRGAP1, GOT1, PLEKHG2, GNL3, SLC25A25, NGFR,
POLE2, HMX2, OTULINL, HEMK1, CDC42EP1, WFIKKN2, ICOS, PLBD2, PRSS36, RDH10, ZNHIT6, FFAR4, TP53INP2, ARHGAP15, SRGAP2, PAFAH2, TMEM186, ITGA6, ULBP1, LRRC14, ZNF580, TRMT9B, MOGS, RBM8A, INPPL1,
ST6GALNAC2, S100A16, TJP2, MACROH2A2, DCST1, PDS5B, MAP3K12, NOL11, SLC38A10, GBP2, PCDHGA6, EIF2S3, MID1IP1, HOMER3, ODF2L, MRRF, STAP2, ICE2, PAICS, NABP2, WFDC2, GNG13, CREBRF, COQ6, TMPRSS6,
SERPINB9, SLC4A5, DOCK2, LIAT1, DLL4, COX4I2, OR52D1, STAT6, ITGA8, CHD7, PSAPL1, ANKRD16, VWA3A, GRIN2C, PTBP3, MZB1, KAZALD1, RPP25L, BMP6, TMEM100, DPP7, PCF11, WDFY1, FILIP1L, MAN2B1,
MAP1LC3B, RASA4, NHEJ1, C12orf60, GRID2, DPPA5, PRDM9, VCPIP1, PCIF1, ROBO4, ZC3H12D, UNC13C, SLK, SSTR1, MNT, POLR1F, GJA5, GATAD2A, SEPTIN1, AADACL4, PAX9, CTF1, TMEM177, ZDHHC6, FADS2,
KCNK18, PRAP1, NKAIN4, ASAH1, TNFRSF1A, ARL4D, BAMBI, CYB561, TRIM23, RRAGA, SRMS, LRP8, CSAD, HDAC1, FGD2, PACSIN2, UVRAG, BTD, VAMP1, LRRC18, SDR9C7, SFRP1, XKR8, PDK4, NMNAT1,
MOB3B, TTLL5, PLA2G4D, DENND2C, MXRA8, DAB2IP, WDR54, SUOX, CD200R1L, USP35, GPRC5C, ATP1A4, EIF4A3, ZNF521, NQO2, ADAM17, DAD1, ZNF280B, HPSE, FAM170A, SSH2, SPAG6, RAD54L, TMEM204, LRRC49,
SATB1, APOA4, HCN1, RADIL, PROSER1, MRPL3, MTUS1, DUSP13B, RNF146, ATP2A3, RARB, GIPR, TRARG1, CCDC68, TGFBRAP1, GCC2, FAM216B, CDH15, COLEC12, KIF9, ARMH1, RNF224, PICALM, OR51T1

Low expression (246):
UBALD1 CACNG4 USP21 TWIST2 REG3G TEFM DNAAF5 BSDC1 GOLGA5 PIK3IP1 TENT5A INTU TFAP2C KNTC1 CFP HDGFL3 JPT1 WDCP SHISA9 GPR146 RAB44 RPRD1B PCNP ADAMTS19 RTKN2
BPIFA3 HOXC8 AIPL1 ADGRA1 PPP1CB CPNE1 ZNF628 SPACA7 EMD CIMAP1A PTPRG CTDSPL2 PGAM5 AGL ALX3 LRR1 SLPI IFI16 SPRED3 ZFR SPRN GP1BB BCORL1 SLC22A3 FBXO10
CSTF2T EFHB CIDEA CD80 ROCK1 RAD52 TIMCC TLL2 FIS1 SLC25A29 NHLH1 C19orf53 SULT2B1 ZNF513 BRD9 SIM2 PPP1CA PTOV1 UCN3 CNTN6 URI1 OR1Q1 PTBP2 ARNT2 NT5C
CD2AP PIGW TYW3 LZTS3 DRG1 OMP STRN SPPL3 AFF4 GPR107 USP27X CELSR1 GNL2 MECP2 TFE3 CRPPA LIMCH1 RDH16 GPRASP3 FUBP3 BRD3 TMEM79 SLC27A3 LRRC63 SMURF2
COQ10B CYB561D1 PTK6 VAPA ZFP1 SAT2 DNAJC25 STARD4 SMARCA4 NR0B1 NR3C2 SACK1F C1QB USP34 ZMYM4 LASP1 SPINT4 SGSM2 ADD1 GINS1 GRB2 BBS4 FARSA PAWR MORN4
DENR SYF2 DGUOK IFT54 PITX1 MYO3A CDK4 HNRNPAB HTR4 MRPS5 SYT9 PKD1L1 PRRC2B DHX57 BMPER TMEM238 RGR ATG9B CSPG5 FBXO41 ZNF569 LAMA4 HERC1 TMPRSS3 NOC2L
POLR1C SEZ6L PBRM1 PNLIP RASGEF1A USP29 RAB40B STRN4 E2F3 MRPS33 PAK6 PTGS2 GPR4 SH3GLB2 ZMYM2 HPCAL4 MKNK2 NUB1 LTK MED11 TMTC1 PTP4A1 RGS9 TAFA5 ZNF2
GARNL3 IL17D PDE3B LRP1B WAC L3MBTL1 UBE2Q2 TXNDC17 CGA TNFRSF13C DCLRE1B FAM53C SDHAF2 PILRA USP15 ZNF146 ADCYAP1R1 SLC24A3 GZF1 SHANK3 RPL21 FUT7 TRIM11 COLEC10 XPNPEP1
EXOSC10 GPX5 HELT VEZF1 KITLG OLFM2 USP6NL RAB3GAP1 HTATIP2 ZNF579 B4GALNT2 FBXW11 B3GNT1 TCF3 SPOCK3 SLC7A6OS CCNC TLE2 PTDSS2 ATP2B4 MAZ GNGT1 CRELD2 GJB3 AGO2
PROP1 HCN3 XIRP2 RBM27 ACAP2 SPATA32 PPEF1 PCDHGA11 RERG CYB5A ESR1 CEMIP2 CACNG1 FGF23 RNASEL NFRKB SPATS2L KLHL14 PYY CRYGD TNNT3
